COPI-coated vesicle membrane
Homo sapiens, Gene Ontology annotations

The lipid bilayer surrounding a COPI-coated vesicle.

Identifier: GO:0030663
Synonyms: COPI coated vesicle membrane
Parent terms: is a Golgi-associated vesicle membrane; is a coated vesicle membrane; part of COPI-coated vesicle
Child terms with annotated genes: COPI vesicle coat (13)
Aspect: cellular component
Evidence codes: IDA direct assay; IEA electronic annotation

Genes annotated directly (4):
- KDELR1 (KDEL endoplasmic reticulum protein retention receptor 1): colocalizes with, IDA PMID:18086916 | located in, IEA
- KDELR2 (KDEL endoplasmic reticulum protein retention receptor 2): colocalizes with, IDA PMID:18086916 | located in, IEA
- KDELR3 (KDEL endoplasmic reticulum protein retention receptor 3): colocalizes with, IDA PMID:18086916 | located in, IEA
- VMA12 (vacuolar ATPase assembly factor VMA12): located in, IDA PMID:26833330; IEA

Genes annotated directly: located in, IEA (12):
- COPG2 (coat protein complex I subunit gamma 2)
- TMED2 (transmembrane p24 trafficking protein 2)
- COPA (coat protein complex I subunit alpha)
- TMED3 (transmembrane p24 trafficking protein 3)
- COPG1 (coat protein complex I subunit gamma 1)
- COPZ2 (coat protein complex I subunit zeta 2)
- ARCN1 (archain 1 coat protein complex I subunit delta)
- COPB1 (coat protein complex I subunit beta 1)
- TMED7 (transmembrane p24 trafficking protein 7)
- COPB2 (coat protein complex I subunit beta 2)
- COPE (coat protein complex I subunit epsilon)
- COPZ1 (coat protein complex I subunit zeta 1)

Further genes annotated to more specific terms (2):
DIPK2A, SCYL1
